GO term: COPII-coated vesicle cargo loading
Species: Macaca mulatta
Database: Gene Ontology annotations
Description: The formation of a macromolecular complex between the COPII coat proteins and proteins and/or lipoproteins that are going to be transported by the COPII vesicle to the Golgi.
Identifier: GO:0090110
Synonyms: cargo loading into COPII vesicle; cargo loading into COPII-coated vesicle; cargo selection into COPII-coated vesicle
Parent terms: is a vesicle cargo loading; is a intracellular transport; part of COPII-coated vesicle budding
Aspect: biological process
Evidence codes: IBA biological aspect of ancestor; IEA electronic annotation

Genes annotated directly (8):
- SEC23A (SEC23 homolog A, COPII coat complex component): involved in, IBA; IEA
- SEC23B (SEC23 homolog B, COPII coat complex component): involved in, IBA
- SEC24A (SEC24 homolog A, COPII coat complex component): involved in, IEA; IBA
- SEC24B (SEC24 homolog B, COPII coat complex component): involved in, IEA; IBA
- SEC24C (SEC24 homolog C, COPII coat complex component): involved in, IEA; IBA
- SEC24D (SEC24 homolog D, COPII coat complex component): involved in, IBA; IEA
- SEC31A (SEC31 homolog A, COPII coat complex component): involved in, IBA; IEA
- SEC31B (SEC31 homolog B, COPII coat complex component): involved in, IBA

Genes annotated directly: involved in, IEA (8):
CIDEB, MIA3, RAB1A, SAR1A, SAR1B, SEC13, SURF4, TBC1D20
